# histone glutaryltransferase activity

Organism: Bos taurus
Source: Gene Ontology annotations
Aspect: molecular function
Evidence codes: IEA electronic annotation

Catalysis of the reaction: glutaryl-CoA + histone = CoA + H+ + N6-glutaryl-histone.

Genes annotated directly (1):
- KAT2A (lysine acetyltransferase 2A): enables, IEA

Identifier: GO:0106229
Parent terms: is a peptide glutaryltransferase activity; is a histone modifying activity
